Organism: Homo sapiens
Source: miEAA, SM2miR mature

microRNAs (3):
- hsa-miR-655-3p
- hsa-miR-134-5p
- hsa-miR-487b-3p

microRNA set: Gefitinib
